intestinal epithelial cell
Danio rerio, ZFIN single-gene phenotypes, by affected structure or process

An epithelial cell of the intestine.

Identifier: ZFA:0009399
Parent terms: is a endo-epithelial cell; part of intestine
Aspect: zebrafish anatomy

Genes whose perturbation gives this phenotype (19):
- pik3c3 (phosphatidylinositol 3-kinase, catalytic subunit type 3): (spatial pattern) pik3c3<zf2161/zf2161> ZDB-PUB-180708-1; (spatial pattern) pik3c3<zf2160/zf2160> ZDB-PUB-180708-1
- cox17 (cytochrome c oxidase copper chaperone COX17): (endoplasmic reticulum loose) cox17<hza3/hza3> ZDB-PUB-191212-28; (mitochondrial inner membrane swollen) cox17<hza3/hza3> ZDB-PUB-191212-28
- unc45a (unc-45 myosin chaperone A): (basolateral plasma membrane mislocalised) unc45a<tr12/tr12> ZDB-PUB-220517-17
- vmp1 (vacuole membrane protein 1): (endoplasmic reticulum membrane morphology) vmp1<jt3/jt3> (RW) ZDB-PUB-190919-1; (endoplasmic reticulum membrane distended) vmp1<jt3/jt3> (RW) ZDB-PUB-190919-1; (lipoprotein transport disrupted) vmp1<jt3/jt3> (RW) ZDB-PUB-190919-1; 1 more
- uhrf1 (ubiquitin-like with PHD and ring finger domains 1): (DNA-methyltransferase activity decreased process quality) uhrf1<pd1092/pd1092> ZDB-PUB-150303-1; (decreased height) uhrf1<pd1092/pd1092>; pd1028Tg ZDB-PUB-150303-1; (apoptotic process increased process quality) uhrf1<pd1092/pd1092> ZDB-PUB-150303-1; 1 more
- rab11fip5b (RAB11 family interacting protein 5b (class I)): (accumulation intestine intracellular vesicle) rab11fip5b<co40/co40> ZDB-PUB-201002-158; (subapical part of cell accumulation intestinal epithelial cell intracellular vesicle) rab11fip5b<co40/co40> ZDB-PUB-201002-158; (keratin filament mislocalised) rab11fip5b<co40/co40> ZDB-PUB-201002-158; 1 more
- dnmt1 (DNA methyltransferase 1): (decreased height) dnmt1<pd1093/pd1093>; pd1028Tg ZDB-PUB-150303-1
- myh11a (myosin, heavy chain 11a, smooth muscle): (mislocalised) myh11a<m498/m498>; p306Tg ZDB-PUB-120927-26; (mislocalised) myh11a<m498/m498> ZDB-PUB-120927-26
- rab11fip5a (RAB11 family interacting protein 5a (class I)): (subapical part of cell accumulation intestinal epithelial cell intracellular vesicle) rab11fip5a<co38/co38> ZDB-PUB-201002-158; (keratin filament mislocalised) rab11fip5a<co38/co38> ZDB-PUB-201002-158
- mst1 (macrophage stimulating 1): (cell population proliferation increased rate) mst1<t34230/t34230> ZDB-PUB-141030-3
- wrn (WRN RecQ like helicase): (deoxyribonucleic acid damaged) wrn<cq217/cq217> (AB) ZDB-PUB-250131-4
- cdipt (CDP-diacylglycerol--inositol 3-phosphatidyltransferase (phosphatidylinositol synthase)): (apoptotic) cdipt<hi559Tg/hi559Tg> ZDB-PUB-131119-18; (endoplasmic reticulum distended) cdipt<hi559Tg/hi559Tg> ZDB-PUB-131119-18; (Golgi apparatus distended) cdipt<hi559Tg/hi559Tg> ZDB-PUB-131119-18; 19 more
- ercc2 (ERCC excision repair 2, TFIIH core complex helicase subunit): (inflammatory response increased process quality) ercc2<whu312/whu312> ZDB-PUB-220907-37; (nucleus increased distribution) ercc2<whu312/whu312> ZDB-PUB-220907-37; (decreased amount) ercc2<whu312/whu312> ZDB-PUB-220907-37; 6 more
- axin1 (axin 1): (proliferative) axin1<tm213/tm213> ZDB-PUB-130402-16
- atp6ap1b (ATPase H+ transporting accessory protein 1b): (vacuole mislocalised) atp6ap1b<pd1209/pd1209>; pd1044Tg ZDB-PUB-200426-13
- dhx15 (DEAH-box helicase 15): (nucleus mislocalised) dhx15<zf3775/zf3775> (AB) ZDB-PUB-230213-23
- atp7a (ATPase copper transporting alpha): (endoplasmic reticulum loose) atp7a<hza4/hza4> ZDB-PUB-191212-28; (mitochondrial inner membrane swollen) atp7a<hza4/hza4> ZDB-PUB-191212-28
- smtnl2 (smoothelin like 2): (apical region herniated into intestine lumen) smtnl<cbm201/cbm201> ZDB-PUB-201208-29
- cdx1b (caudal type homeobox 1 b): (cuboid) WT + MO1-cdx1b ZDB-PUB-090309-11; (nucleus pleomorphic) WT + MO1-cdx1b ZDB-PUB-090309-11
